Organism: Gallus gallus
Source: Gene Ontology annotations
Aspect: biological process
Evidence codes: IBA biological aspect of ancestor; IEA electronic annotation; ISS sequence or structural similarity

Genes annotated directly (4):
- PTPN23 (protein tyrosine phosphatase, non-receptor type 23): involved in, IEA
- TMEM181 (transmembrane protein 181): involved in, IBA
- VPS35 (VPS35 retromer complex component): involved in, IEA
- WLS: involved in, IEA; ISS (part of positive regulation of Wnt signaling pathway) PMID:16678096

GO term: positive regulation of Wnt protein secretion
Any process that activates or increases the frequency, rate or extent of the controlled release of a Wnt protein from a cell.
Identifier: GO:0061357
Parent terms: is a positive regulation of cell communication; is a positive regulation of signaling; is a positive regulation of protein secretion; is a regulation of Wnt protein secretion
Regulates: positively regulates Wnt protein secretion
